# Cancer stem cell, Undefined, Melanoma

Organism: Mus musculus
Source: CellMarker 2.0
Tissue: Undefined
Condition: Melanoma

Marker genes (8):
- Abcb5 (ATP-binding cassette, sub-family B member 5): review (PMID 23540661)
- Abcg2 (ATP binding cassette subfamily G member 2 (Junior blood group)): review (PMID 23540661)
- Aldh1a1 (aldehyde dehydrogenase family 1, subfamily A1): experiment (PMID 33274785)
- Bcl9l (B cell CLL/lymphoma 9-like): experiment (PMID 33274785)
- CD271: review (PMID 23540661)
- Ms4a1 (membrane-spanning 4-domains, subfamily A, member 1): review (PMID 23540661)
- Prom1 (prominin 1): reported as CD133; experiment (PMID 33274785); review (PMID 23540661)
- Tac1 (tachykinin 1): reported as SP; experiment (PMID 33274785)

Papers: Strategies for isolating and enriching cancer stem cells: well begun is half done. Stem cells and development 2013 (PMID 23540661) | Cell softness regulates tumorigenicity and stemness of cancer cells. The EMBO journal 2020 (PMID 33274785)
